Organism: Homo sapiens
Source: Harmonizome dataset GO Molecular Function Annotations
Set type: molecular function
Association: gene-molecular function associations from curated gene annotations
Measurement: association by literature curation

Genes (566):
ACE, ACE2, ACR, ACY1, ADAM10, ADAM11, ADAM12, ADAM15, ADAM17, ADAM18, ADAM19, ADAM2, ADAM20, ADAM21, ADAM22, ADAM23, ADAM28, ADAM29, ADAM30, ADAM32, ADAM33, ADAM7, ADAM8, ADAM9, ADAMDEC1,
ADAMTS1, ADAMTS10, ADAMTS12, ADAMTS13, ADAMTS14, ADAMTS15, ADAMTS16, ADAMTS17, ADAMTS18, ADAMTS19, ADAMTS2, ADAMTS20, ADAMTS3, ADAMTS4, ADAMTS5, ADAMTS6, ADAMTS7, ADAMTS8, ADAMTS9, ADAMTSL1, ADAMTSL2, ADAMTSL3, ADAMTSL4, ADAMTSL5, ADGB,
AEBP1, AFG3L2, AGBL1, AGBL2, AGBL3, AGBL4, AGBL5, AGTPBP1, ALG13, AMZ1, AMZ2, ANPEP, AOPEP, APEH, APH1A, ASPRV1, ASRGL1, ASTL, ATG4A, ATG4B, ATG4C, ATG4D, ATP23, ATP6AP2, ATXN3,
ATXN3L, AZU1, BACE1, BACE2, BAP1, BLMH, BMP1, BRCC3, C1R, C1RL, C1S, C2, CAPN1, CAPN10, CAPN11, CAPN12, CAPN13, CAPN14, CAPN15, CAPN2, CAPN3, CAPN5, CAPN6, CAPN7, CAPN8,
CAPN9, CAPNS1, CAPNS2, CASP1, CASP10, CASP12, CASP14, CASP2, CASP3, CASP4, CASP5, CASP6, CASP7, CASP8, CASP9, CD46, CELA1, CELA2A, CELA2B, CELA3A, CELA3B, CFB, CFD, CFI, CFLAR,
CHMP1A, CLC, CLCA1, CLCA2, CLCA4, CLPP, CLPX, CLTRN, CMA1, CNDP1, CNDP2, COPS5, CORIN, CPA1, CPA2, CPA3, CPA4, CPA5, CPA6, CPB1, CPB2, CPD, CPE, CPM, CPN1,
CPO, CPQ, CPS1, CPVL, CPXM1, CPXM2, CPZ, CRBN, CTRB2, CTRC, CTRL, CTSA, CTSB, CTSC, CTSD, CTSE, CTSF, CTSG, CTSH, CTSK, CTSL, CTSO, CTSS, CTSV, CTSW,
CTSZ, CYLD, DDI1, DDI2, DNPEP, DPEP1, DPEP2, DPEP3, DPP10, DPP3, DPP4, DPP6, DPP7, DPP8, DPP9, ECE1, ECE2, ECEL1, EIF3F, ELANE, ENDOU, ENPEP, ERAP1, ERAP2, ERMP1,
ESPL1, F10, F11, F12, F2, F5, F7, F8, F9, FAM76B, FAP, FOLH1, FOLH1B, FURIN, GCA, GGH, GGT1, GGT5, GGT6, GGT7, GZMA, GZMB, GZMH, GZMK, GZMM,
HABP2, HGF, HGFAC, HM13, HPN, HTRA1, HTRA2, HTRA3, HTRA4, IDE, IMMP1L, IMMP2L, JOSD1, JOSD2, KEL, KLK1, KLK10, KLK11, KLK12, KLK13, KLK14, KLK15, KLK2, KLK3, KLK4,
KLK5, KLK6, KLK7, KLK8, KLK9, KLKB1, LAP3, LGMN, LMLN, LNPEP, LONP1, LONP2, LONRF1, LONRF2, LONRF3, LTA4H, LTF, LVRN, MALT1, MASP1, MASP2, MBTPS1, MBTPS2, MEP1A, MEP1B,
METAP1, METAP1D, METAP2, MIPEP, MME, MMEL1, MMP1, MMP10, MMP11, MMP12, MMP13, MMP14, MMP15, MMP16, MMP17, MMP19, MMP2, MMP20, MMP21, MMP23B, MMP24, MMP25, MMP26, MMP27, MMP28,
MMP3, MMP7, MMP8, MMP9, MST1, MST1L, MYSM1, NAALAD2, NAALADL1, NAPSA, NCSTN, NLN, NPEPL1, NPEPPS, NRDC, NRIP2, NRIP3, NUDT16, OMA1, OTUB1, OTUB2, OTUD1, OTUD3, OTUD4, OTUD5,
OTUD6A, OTUD6B, OTUD7A, OTUD7B, OTULIN, OVCH1, P4HB, PAPLN, PAPPA, PAPPA2, PARL, PCSK1, PCSK2, PCSK4, PCSK5, PCSK6, PCSK7, PCSK9, PDCD6, PDIA3, PEF1, PEPD, PGA4, PGA5, PGC,
PGPEP1, PGPEP1L, PHEX, PIGK, PIP, PITRM1, PLAT, PLAU, PLG, PMPCA, PMPCB, PRCP, PREP, PREPL, PROC, PROZ, PRSS1, PRSS12, PRSS16, PRSS2, PRSS21, PRSS22, PRSS27, PRSS3, PRSS33,
PRSS36, PRSS37, PRSS38, PRSS41, PRSS42P, PRSS45P, PRSS46P, PRSS48, PRSS50, PRSS53, PRSS54, PRSS55, PRSS56, PRSS57, PRSS58, PRSS8, PRTN3, PSEN1, PSEN2, PSMA1, PSMA2, PSMA3, PSMA4, PSMA5, PSMA6,
PSMA7, PSMA8, PSMB1, PSMB10, PSMB11, PSMB2, PSMB3, PSMB4, PSMB5, PSMB6, PSMB7, PSMB8, PSMB9, PSMD14, RBP3, RCE1, RELN, REN, RHBDD1, RHBDD2, RHBDD3, RHBDF1, RHBDF2, RHBDL1, RHBDL2,
RHBDL3, RNPEP, RNPEPL1, SCPEP1, SCRN1, SCRN2, SCRN3, SEC11A, SEC11C, SENP1, SENP2, SENP3, SENP5, SENP6, SENP7, SENP8, SFRP1, SPG7, SPPL2A, SPPL2B, SPPL2C, SPPL3, SRI, ST14, STAMBP,
STAMBPL1, TAF2, TASP1, THOP1, THSD4, TINAG, TINAGL1, TLL1, TLL2, TMEM59, TMPRSS11A, TMPRSS11B, TMPRSS11D, TMPRSS11E, TMPRSS11F, TMPRSS12, TMPRSS13, TMPRSS15, TMPRSS2, TMPRSS3, TMPRSS4, TMPRSS5, TMPRSS6, TMPRSS7, TMPRSS9,
TNFAIP3, TNIP1, TPP1, TPP2, TPSAB1, TPSD1, TPSG1, TRABD2A, TRABD2B, TRAPPC12, TRHDE, TYSND1, UCHL1, UCHL3, UCHL5, UFD1, UFSP1, UFSP2, UQCRC2, USP1, USP10, USP11, USP12, USP13, USP14,
USP15, USP16, USP17L1, USP17L10, USP17L11, USP17L12, USP17L13, USP17L17, USP17L18, USP17L19, USP17L2, USP17L20, USP17L21, USP17L22, USP17L3, USP17L5, USP18, USP19, USP2, USP20, USP21, USP22, USP24, USP25, USP26,
USP27X, USP28, USP29, USP3, USP30, USP31, USP32, USP33, USP34, USP35, USP36, USP37, USP38, USP4, USP40, USP42, USP43, USP44, USP45, USP46, USP47, USP48, USP49, USP5, USP51,
USP6, USP7, USP8, USP9X, USP9Y, USPL1, VCPIP1, XPNPEP1, XPNPEP2, XPNPEP3, YBEY, YME1L1, YOD1, ZFYVE9, ZMPSTE24, ZRANB1

Gene set: peptidase activity, acting on l-amino acid peptides
Catalysis of the hydrolysis of peptide bonds formed between L-amino acids. (Gene Ontology, GO_0070011)
Link: http://amigo.geneontology.org/amigo/term/GO:0070011
